Organism: Mus musculus (genes given as human orthologs)
Source: Harmonizome dataset MPO Gene-Phenotype Associations
Set type: phenotype
Association: gene-phenotype associations from phenotyping studies of knockout mice
Measurement: association by various assays depending on phenotype

Genes (3):
LAMB2, GRM1, CRIM1

Gene list: abnormal glomerular filtration barrier function
anomaly in the function of the highly specialized blood filtration interface that displays a high conductance to small and midsized solutes in plasma but retains relative impermeability to macromolecules; its integrity is maintained by physicochemical and signalling interplay among its three core constituents -- the fenestrated endothelium of the glomerular capillaries, the glomerular basement membrane, and the filtration slits of the visceral epithelial cell (podocyte); the barrier permits the passage of water, ions, and small molecules from the bloodstream into the Bowman's space and prevents the loss of large and/or negatively charged proteins (e.g. serum albumin) from blood into urine (Mammalian Phenotype Ontology, MP_0011856)
Link: http://www.informatics.jax.org/searches/Phat.cgi?id=MP:0011856
